Organism: Mus musculus
Source: Gene Ontology annotations
Aspect: biological process
Evidence codes: IMP mutant phenotype

Genes annotated directly (1):
- Alox15 (arachidonate 15-lipoxygenase): involved in, IMP PMID:11278875; IMP PMID:22503541

Further genes annotated to more specific terms (2):
Trem2, Abca7

GO term: regulation of engulfment of apoptotic cell
Any process that modulates the frequency, rate or extent of engulfment of apoptotic cell.
Identifier: GO:1901074
Synonyms: regulation of engulfment of apoptotic cell corpse; regulation of engulfment of cell corpse
Parent terms: is a regulation of phagocytosis, engulfment
Regulates: regulates engulfment of apoptotic cell
Child terms with annotated genes: positive regulation of engulfment of apoptotic cell (2)
